Organism: Schizosaccharomyces pombe
Source: Gene Ontology annotations
Aspect: molecular function
Evidence codes: ISO sequence orthology

Genes annotated directly (1):
- twf1 (twinfilin): enables, ISO (has input act1)

GO term: actin monomer sequestering activity
Binding to an actin monomer to prevent it from interacting with other partners or to inhibit its localization to the area of the cell or complex where it is active.
Identifier: GO:0003788
Parent terms: is a protein sequestering activity
